Set: ccl16
Species: Homo sapiens
Database: Harmonizome dataset GeneRIF Biological Term Annotations
Description: chemokine (C-C motif) ligand 16. This gene is one of several cytokine genes clustered on the q-arm of chromosome 17. Cytokines are a family of secreted proteins involved in immunoregulatory and inflammatory processes. The CC cytokines are proteins characterized by two adjacent cysteines. The cytokine encoded by this gene displays chemotactic activity for lymphocytes and monocytes but not for neutrophils. This cytokine also shows a potent myelosuppressive activity and suppresses proliferation of myeloid progenitor cells. The expression of this gene is upregulated by IL-10. [provided by RefSeq, Jul 2008] (NCBI Entrez Gene Database, 6360)
Set type: biological term
Association: gene-biological term associations from literature-supported statements describing functions of genes
Measurement: association by literature curation

Genes (2):
- CCL16 (C-C motif chemokine ligand 16)
- HRH4 (histamine receptor H4)
